cardiac myofibril assembly
Macaca mulatta, Gene Ontology annotations

The process whose specific outcome is the progression of the cardiac myofibril over time, from its formation to the mature structure. A cardiac myofibril is a myofibril specific to cardiac muscle cells.

Identifier: GO:0055003
Synonyms: cardiac myofibril development; cardiac myofibril morphogenesis
Parent terms: is a myofibril assembly; part of cardiac muscle cell development
Child terms with annotated genes: ventricular cardiac myofibril assembly (1); cardiac muscle thin filament assembly (2)
Aspect: biological process
Evidence codes: IBA biological aspect of ancestor; IEA electronic annotation

Genes annotated directly (1):
- FHOD3 (formin homology 2 domain containing 3): involved in, IBA

Genes annotated directly: involved in, IEA (4):
- CSRP3 (cysteine and glycine rich protein 3)
- PDGFRA (platelet derived growth factor receptor alpha)
- PDGFRB (platelet derived growth factor receptor beta)
- TTN (titin)

Further genes annotated to more specific terms (3):
NEBL, NRAP, PROX1
